# Retinal Dystrophy, Iris Coloboma, and Comedogenic Acne Syndrome

Organism: Rattus norvegicus
Source: Rat Genome Database disease ontology annotations
Evidence codes: ISO sequence orthology

Genes annotated directly (1):
- Rbp4 (retinol binding protein 4): ISO from ClinVar; ISO from OMIM

Identifier: DOID:9002470
Synonyms: RDCCAS
Parent terms: is a coloboma; is a syndrome; is a acne; is a fundus dystrophy
